familial temporal lobe epilepsy 3
Caenorhabditis elegans, Alliance of Genome Resources disease annotations

A temporal lobe epilepsy characterized by simple or complex partial seizures often accompanied by intense feelings of deja or altered awareness and that has material basis in variation in the chromosome region 4q13.2-q21.3.

Identifier: DOID:0060750
Synonyms: epilepsy, familial mesial temporal lobe; ETL3; FMTLE
Parent terms: is a autosomal dominant disease; is a temporal lobe epilepsy; is a Drug Resistant Epilepsy
Evidence codes: IEA electronic annotation

Associated genes (11):
- pgp-1 (Multidrug resistance protein pgp-1): marker via orthology, IEA based on ABCB1 (Hsa)
- pgp-12 (P-GlycoProtein related): marker via orthology, IEA based on ABCB1 (Hsa)
- pgp-14 (P-glycoprotein 14): marker via orthology, IEA based on ABCB1 (Hsa)
- pgp-2 (ABC-type xenobiotic transporter): marker via orthology, IEA based on ABCB1 (Hsa)
- pgp-3 (Multidrug resistance protein pgp-3): marker via orthology, IEA based on ABCB1 (Hsa)
- pgp-4 (P-GlycoProtein related): marker via orthology, IEA based on ABCB1 (Hsa)
- pgp-5 (P-GlycoProtein related): marker via orthology, IEA based on ABCB1 (Hsa)
- pgp-6 (P-GlycoProtein related): marker via orthology, IEA based on ABCB1 (Hsa)
- pgp-7 (P-GlycoProtein related): marker via orthology, IEA based on ABCB1 (Hsa)
- pgp-8 (P-GlycoProtein related): marker via orthology, IEA based on ABCB1 (Hsa)
- pgp-9 (P-GlycoProtein related): marker via orthology, IEA based on ABCB1 (Hsa)
